Organism: Homo sapiens
Source: Enrichr library Epigenomics Roadmap HM ChIP-seq
Set type: genes marked by a histone modification in a cell type, from ChIP-seq
Resource: http://www.roadmapepigenomics.org/

Genes (69):
PLXNA1, SYCE1L, MIR24-2, MIR27A, MIR302C, MIR451B, ELMO3, NCOA1, MIR142, MIR339, GPX2, S100A5, MIR877, MIR30C1, MIR22, PLA2G4B, MIR23A, REC8, SLC26A1, LAT, SEC31B, MIR144, AGER, MGAT5, SLC2A9,
ZMAT2, DHX58, GP1BA, PIK3C2B, MIR106B, MIR671, CNTRL, MIR3064, CLEC4A, SNORA64, DQX1, RAPGEF1, MIR497, SLFN12L, KDM6B, MIR195, TP53TG5, CYSLTR2, MIR103A2, RABGAP1, ZNF513, PTP4A3, CHML, RCE1, MIR302B,
SLC13A3, IQCC, MIR221, MIR451A, SLC23A3, MIR26B, JMJD7-PLA2G4B, TNFSF13, RPS15A, SYF2, OR10AD1, TSSK4, TAF10, TNRC6C, CUZD1, ABCF3, POLR2C, SLFN12, SEBOX

Gene list: H3K36me3 CD4+ CD25+ CD127- Treg Primary Cells
